Gene set: Familial acute necrotizing encephalopathy ORPHA:88619
Species: Homo sapiens
Database: Enrichr library Orphanet Augmented 2021
Set type: genes associated with a disease
Resource: http://www.orphadata.org/

Genes (101):
- OPA1 (OPA1 mitochondrial dynamin like GTPase)
- RANBP2 (RAN binding protein 2)
- U2SURP (U2 snRNP associated SURP domain containing)
- LTN1 (listerin E3 ubiquitin protein ligase 1)
- UBR5 (ubiquitin protein ligase E3 component n-recognin 5)
- USP24 (ubiquitin specific peptidase 24)
- AFF4 (ALF transcription elongation factor 4)
- PPP6R3 (protein phosphatase 6 regulatory subunit 3)
- YTHDC2 (YTH N6-methyladenosine RNA binding protein C2)
- MTREX (Mtr4 exosome RNA helicase)
- HUWE1 (HECT, UBA and WWE domain containing E3 ubiquitin protein ligase 1)
- BPTF (bromodomain PHD finger transcription factor)
- NIPBL (NIPBL cohesin loading factor)
- PCM1 (pericentriolar material 1)
- TRIP12 (thyroid hormone receptor interactor 12)
- SCAF8 (SR-related CTD associated factor 8)
- MON2 (MON2 regulator of endosome-to-Golgi trafficking)
- SMARCA5 (SNF2 related chromatin remodeling ATPase 5)
- RGPD8 (RANBP2 like and GRIP domain containing 8)
- BIRC6 (baculoviral IAP repeat containing 6)
- ANKRD17 (ankyrin repeat domain 17)
- MED13 (mediator complex subunit 13)
- PARG (poly(ADP-ribose) glycohydrolase)
- RALGAPA1 (Ral GTPase activating protein catalytic subunit alpha 1)
- MATR3 (matrin 3)
- TTC21B (tetratricopeptide repeat domain 21B)
- NUP153 (nucleoporin 153)
- RLF (RLF zinc finger)
- KTN1 (kinectin 1)
- ASH1L (ASH1 like histone lysine methyltransferase)
- UBA6 (ubiquitin like modifier activating enzyme 6)
- GIGYF2 (GRB10 interacting GYF protein 2)
- HECTD1 (HECT domain E3 ubiquitin protein ligase 1)
- BTAF1 (B-TFIID TATA-box binding protein associated factor 1)
- BLTP1 (bridge-like lipid transfer protein family member 1)
- QSER1 (glutamine and serine rich 1)
- ZC3H11A (zinc finger CCCH-type containing 11A)
- UBR1 (ubiquitin protein ligase E3 component n-recognin 1)
- UTP20 (UTP20 small subunit processome component)
- ZNF451 (zinc finger protein 451)
- TAF1 (TATA-box binding protein associated factor 1)
- PHIP (PHIP subunit of CUL4-Ring ligase complex)
- XPO4 (exportin 4)
- CHD8 (chromodomain helicase DNA binding protein 8)
- CAND1 (cullin associated and neddylation dissociated 1)
- SENP6 (SUMO specific peptidase 6)
- PDS5A (PDS5 cohesin associated factor A)
- SBNO1 (strawberry notch homolog 1)
- ZZZ3 (zinc finger ZZ-type containing 3)
- ARFGEF2 (ARF guanine nucleotide exchange factor 2)
- SKIC3 (SKI3 subunit of superkiller complex)
- MYSM1 (Myb like, SWIRM and MPN domains 1)
- USP9X (ubiquitin specific peptidase 9 X-linked)
- WAPL (WAPL cohesin release factor)
- ICE1 (interactor of little elongation complex ELL subunit 1)
- WRN (WRN RecQ like helicase)
- ASCC3 (activating signal cointegrator 1 complex subunit 3)
- NUFIP2 (nuclear FMR1 interacting protein 2)
- ARFGEF1 (ARF guanine nucleotide exchange factor 1)
- MIB1 (MIB E3 ubiquitin protein ligase 1)
- MGA (MAX dimerization protein MGA)
- SMG1 (SMG1 nonsense mediated mRNA decay associated PI3K related kinase)
- PRP4K (pre-mRNA processing factor kinase PRP4K)
- SMARCAD1 (SNF2 related chromatin remodeling ATPase with DExD box 1)
- TASOR (transcription activation suppressor)
- ZMYM4 (zinc finger MYM-type containing 4)
- RLIM (ring finger protein, LIM domain interacting)
- FRYL (FRY like transcription coactivator)
- TRPM7 (transient receptor potential cation channel subfamily M member 7)
- PHF3 (PHD finger protein 3)
- BDP1 (BDP1 general transcription factor IIIB subunit)
- AHCTF1 (AT-hook containing transcription factor 1)
- TASOR2 (transcription activation suppressor family member 2)
- DMXL1 (Dmx like 1)
- CEP192 (centrosomal protein 192)
- USP34 (ubiquitin specific peptidase 34)
- CEP295 (centrosomal protein 295)
- ALMS1 (ALMS1 centrosome and basal body associated protein)
- PARGP1 (PARG pseudogene 1)
- AQR (aquarius intron-binding spliceosomal factor)
- BCLAF1 (BCL2 associated transcription factor 1)
- ERCC6L2 (ERCC excision repair 6 like 2)
- PIKFYVE (phosphoinositide kinase, FYVE-type zinc finger containing)
- SETX (senataxin)
- OTUD4 (OTU deubiquitinase 4)
- MDN1 (midasin AAA ATPase 1)
- TPR (translocated promoter region, nuclear basket protein)
- SMC5 (structural maintenance of chromosomes 5)
- MTR (5-methyltetrahydrofolate-homocysteine methyltransferase)
- VPS13A (vacuolar protein sorting 13 homolog A)
- EIF3A (eukaryotic translation initiation factor 3 subunit A)
- ZMYM2 (zinc finger MYM-type containing 2)
- PIK3C2A (phosphatidylinositol-4-phosphate 3-kinase catalytic subunit type 2 alpha)
- CEP350 (centrosomal protein 350)
- UBR3 (ubiquitin protein ligase E3 component n-recognin 3)
- ZNF638 (zinc finger protein 638)
- TAOK1 (TAO kinase 1)
- ZNF644 (zinc finger protein 644)
- RIF1 (replication timing regulatory factor 1)
- ANAPC1 (anaphase promoting complex subunit 1)
- SHPRH (SNF2 histone linker PHD RING helicase)
